# PD218070

Organism: Homo sapiens
Source: Probes & Drugs

Targets (6):
- ADRA1B (adrenoceptor alpha 1B): biochemical pActivity 6.5
- ADRA1A (adrenoceptor alpha 1A): biochemical pActivity 6.67
- ADRA2B (adrenoceptor alpha 2B): biochemical pActivity 7.4
- ADRA1D (adrenoceptor alpha 1D): biochemical pActivity 6.5
- ADRA2A (adrenoceptor alpha 2A): biochemical pActivity 8.57
- ADRA2C (adrenoceptor alpha 2C): biochemical pActivity 7.4
